Embolism, Tumor
Homo sapiens, DisGeNET, all sources

UMLS: C0013930
Class: Neoplastic Process

Score 0.3 or more (1):
ERBB2

Score below 0.1, mostly text-mined (11):
AFP, CDK5, EIF4EBP1, TP53, TBL1XR1, SNHG5, MIR136, MIR141, MIR34A, MIR98, HOTAIR
